Organism: Schizosaccharomyces pombe
Source: PomBase single-locus phenotype annotations

Genes whose perturbation gives this phenotype (3):
- top3 (DNA topoisomerase III): top3delta (deletion, microscopy) PMID:10497270
- mis12 (MIS12/MIND complex Mis12): mis12-537 (amino_acid_mutation, Not assayed or wild type, microscopy) PMID:10398680
- fas2 (fatty acid synthase alpha subunit Fas2): fas2+ (wild_type, Knockdown, microscopy) PMID:39378339

Further genes annotated to more specific terms (23):
- mis15 (kinetochore protein Mis15)
- mis17 (kinetochore protein Mis17)
- ask1 (DASH complex subunit Ask1)
- cut6 (acetyl-CoA/biotin carboxylase)
- mis19 (protein Mis19)
- byr4 (two-component GAP Byr4)
- nnf1 (MIS12/MIND complex subunit Nnf1)
- cnp1 (centromere-specific histone H3 CENP-A)
- mis16 (histone H4 chaperone, CENP-A recruiting complex CENP-A chaperone Mis16)
- pim1 (RCC1 family Ran GEF)
- alm1 (nucleoporin Alm1)
- mhf1 (protein mhf1)
- bir1 (survivin Bir1)
- mis6 (centromere connector protein mis6)
- psf2 (GINS complex subunit Psf2)
- mis18 (kinetochore protein Mis18)
- hrp1 (CENP-A chaperone, CHD family Hrp1)
- drc1 (DNA replication preinitiation complex assembly protein)
- ams2 (GATA-type transcription factor Ams2)
- ase1 (antiparallel microtubule cross-linking factor Ase1)
- ptp4 (phosphatidate cytidylyltransferase Ptp4)
- mcl1 (DNA polymerase alpha accessory factor Mcl1)
- mis14 (MIS12/MIND complex Mis14/Nsl1)

Phenotype: large and small daughter nuclei
A mitosis phenotype observed in the vegetative growth phase of the life cycle in which the nucleus divides unequally to produce one daughter nucleus that is larger than the other.
Identifier: FYPO:0006715
Synonyms: large and small daughter nuclei during vegetative growth
Parent terms: is a abnormal nuclear morphology during vegetative growth
Child terms with annotated genes: large and small daughter nuclei, with unequal mitotic sister chromatid segregation (21); large and small daughter nuclei, with unequal nuclear envelope distribution (5)
